# LZTR1

Organism: Homo sapiens
Source: Enrichr library BioPlex 2017
Set type: proteins that physically interact with the named protein or belong to its complex
Resource: http://bioplex.hms.harvard.edu/

Genes (10):
- AIFM3 (AIF family member 3)
- EIF4A3 (eukaryotic translation initiation factor 4A3)
- KBTBD4 (kelch repeat and BTB domain containing 4)
- NCK2 (NCK adaptor protein 2)
- NUAK2 (NUAK family kinase 2)
- NUDT12 (nudix hydrolase 12)
- PRPSAP2 (phosphoribosyl pyrophosphate synthetase associated protein 2)
- RIT1 (Ras like without CAAX 1)
- RIT2 (Ras like without CAAX 2)
- UBE2O (ubiquitin conjugating enzyme E2 O)
